colon adenocarcinoma (part 2 of 2)
Mus musculus, Rat Genome Database disease ontology annotations

A colon carcinoma that derives from epithelial cells of glandular origin.

Identifier: DOID:234
Synonyms: adenocarcinoma of colon; adenocarcinoma of the colon; colonic adenocarcinoma
Parent terms: is a colorectal adenocarcinoma; is a large intestine adenocarcinoma; is a colon carcinoma
Child terms with annotated genes: colon signet ring adenocarcinoma (1)
Evidence codes: IDA direct assay; IGI genetic interaction; IMP mutant phenotype; ISO sequence orthology

Genes annotated directly: ISO from ClinVar, continued:
Cramp1, Crcp, Creb1, Creb3, Creb3l2, Creb3l4, Creb5, Crebbp, Creld2, Crim1, Crispld1, Crispld2, Crlf3, Crocc, Crot, Crtam, Crtc1, Cry2, Crybg3, Cryz, Cryzl1, Csad, Csmd2, Csnk2a1, Csnk2a2,
Cstf2, Ctc1, Ctdp1, Ctif, Ctnnbl1, Ctr9, Ctrl, Ctsa, Ctsh, Ctsk, Cttn, Cttnbp2, Cul3, Cul5, Cul9, Cxxc4, Cyb5r3, Cyp2c52-ps, Cyrib, Cytip, D130043K22Rik, D3Ertd751e, D430041D05Rik, D8Ertd738e, Dab2ip,
Dbn1, Dcaf1, Dcaf11, Dcaf12, Dcaf13, Dcbld1, Dcbld2, Dchs2, Dck, Dclk2, Dclre1c, Dcstamp, Dctn3, Dctn4, Ddah2, Ddb1, Ddhd1, Ddx1, Ddx11, Ddx19a, Ddx46, Ddx5, Ddx50, Ddx51, Ddx52,
Ddx54, Ddx6, Deaf1, Decr2, Dele1, Dennd2a, Dennd5a, Depdc1b, Derl1, Desi2, Dgcr8, Dgka, Dgkd, Dgkz, Dglucy, Dguok, Dhodh, Dhrs13, Dhrs7b, Dhx16, Dhx33, Dhx34, Dhx36, Dhx40, Dhx8,
Dhx9, Dip2a, Dip2b, Dis3, Dis3l, Dlgap2, Dll1, Dmac2, Dmbt1, Dmkn, Dmxl1, Dna2, Dnaaf9, Dnah14, Dnah2, Dnah3, Dnaja3, Dnajb12, Dnajb14, Dnajb5, Dnajb9, Dnajc13, Dnajc15, Dnajc18, Dnajc3,
Dnajc7, Dnal4, Dnase1, Dnase1l1, Dnhd1, Dnm1, Dnttip1, Dock2, Dock4, Dock5, Dock7, Dock9, Dop1b, Dot1l, Dpf2, Dpp7, Dpy19l1, Drap1, Drosha, Dsc2, Dsel, Dsp, Dstyk, Dtl, Dtnb,
Dusp16, Dusp22, Dvl2, Dym, Dync1h1, Dync1li1, Dync1li2, Dync2i1, Dynlt3, Dzank1, Dzip1l, Dzip3, E2f5, E2f6, E4f1, Eaf1, Ebf2, Ecd, Echdc1, Echs1, Ecm1, Ect2, Eda2r, Edc4, Eea1,
Eef1g, Eepd1, Efcab12, Efcab5, Efemp1, Efr3a, Egflam, Ehbp1, Ehmt1, Eif2ak4, Eif3b, Eif3m, Eif4a2, Eif4e2, Eif4e3, Eif4g2, Eif6, Eipr1, Elapor1, Elf1, Elf3, Elf4, Elk1, Ell3, Elmo1,
Eln, Eloa, Elovl6, Elp1, Elp3, Emc3, Emc7, Emc8, Eme2, Emg1, Eml2, Eml3, Eml4, Eml5, Emsy, Enah, Enc1, Endov, Engase, Eno2, Enpp4, Entpd2, Entpd4, Entpd5, Entpd6,
Entr1, Eogt, Ep400, Epb41l2, Epb41l5, Epc1, Epc2, Epg5, Epha10, Epha3, Epha7, Ephb1, Ephb6, Ephx1, Ephx2, Epn1, Epn2, Eprs1, Eps15l1, Eps8, Eps8l1, Eps8l2, Eps8l3, Epyc, Eral1,
Erap1, Erbin, Erc1, Ercc1, Ercc3, Ercc6, Erg, Erg28, Ermn, Ermp1, Ern2, Errfi1, Esf1, Espl1, Espnl, Esrrg, Esyt2, Etf1, Etnk2, Ets2, Evpl, Exoc3l, Exoc3l4, Exoc6, Exoc6b,
Exosc1, Exosc10, Ezr, F5, F8, Fads2, Fads3, Faf2, Fahd1, Faim2, Fam110b, Fam120b, Fam120c, Fam13a, Fam149a, Fam163a, Fam169a, Fam171b, Fam193a, Fam221a, Fam227b, Fam32a, Fam81b, Fam91a1, Fan1,
Fancd2, Fancl, Fank1, Fap, Farp2, Fastkd1, Fat4, Faxdc2, Fbh1, Fbln2, Fbrsl1, Fbxl13, Fbxl17, Fbxl19, Fbxl20, Fbxl3, Fbxl6, Fbxo11, Fbxo16, Fbxo22, Fbxo31, Fbxo33, Fbxo4, Fbxo5, Fbxo9,
Fbxw11, Fbxw4, Fbxw7, Fbxw8, Fbxw9, Fcgbp, Fcho2, Fchsd1, Fcsk, Fdft1, Fdx1, Fer, Fermt1, Fgd6, Fgf12, Fgfr2, Fhip1a, Fhip2a, Fhod3, Fibp, Fip1l1, Fkbp9, Flna, Flvcr2, Flywch1,
Fmnl2, Fnbp1, Fnbp4, Fndc3b, Fnta, Focad, Foxk1, Fpgs, Fra10ac1, Frs3, Fry, Fryl, Fsaf1, Ftsj3, Fubp3, Fus, Fxyd1, Fxyd3, Fyb2, Fyn, Fzd6, Fzr1, G3bp1, Gabpb2, Gabra3,
Gabrb1, Gabrd, Gabrr2, Gak, Galm, Galt, Ganc, Gapvd1, Garnl3, Garre1, Gart, Gas2l3, Gatad2a, Gca, Gcat, Gcn1, Gda, Gemin6, Gfm2, Gga2, Ggh, Ggps1, Ggt1, Ggt5, Ggt6,
Ghitm, Gigyf2, Gimap6, Gins1, Glb1l2, Glcci1, Gldn, Glg1, Glmp, Gls, Gltp, Glul, Glyctk, Gm21411, Gm29788, Gm32168, Gm39501, Gm6185, Gmip, Gmnn, Gna15, Gnai2, Gnb2, Gnb5, Gnl1,
Gnl2, Gnpda2, Gns, Golga2, Golga4, Golt1b, Gon4l, Gorasp2, Got2, Gpa33, Gpam, Gpat3, Gpatch1, Gpbp1, Gpc1, Gpc6, Gphn, Gphr, Gpi1, Gpn1, Gpr108, Gpr155, Gpr176, Gpr180, Gpr35,
Gprasp3, Gprin2, Gps1, Gpt, Gramd1b, Grb7, Greb1, Grid2, Grik4, Grik5, Grin2d, Grip1, Grip2, Grk5, Grk6, Grm2, Grm8, Gsdma, Gsdmd, Gsdme, Gse1, Gsr, Gstcd, Gstm2, Gstm4,
Gtf2b, Gtf2f1, Gtf2f2, Gtf3c1, Gtf3c3, Gtpbp4, Gtse1, Gucy1b1, Guf1, Gulp1, Gxylt1, Gxylt2, Gys1, Gzmk, H13, H2-DMb1, H2-Eb1, H2-M2, H2-Oa, H2-Q1, Habp4, Hacl1, Hadh, Hadhb, Hapln3,
Hat1, Haus8, Hbs1l, Hc, Hcn3, Hcst, Hdac10, Hdac11, Hdac4, Hdac5, Hdlbp, Heatr1, Heatr5a, Heg1, Hells, Helq, Helz, Helz2, Hepacam2, Heph, Herc2, Herc3, Hesx1, Hfm1, Hhat,
Hhip, Hibadh, Hic2, Hipk3, Hk2, Hkdc1, Hmcn1, Hmgn2, Hmgn3, Hmox2, Hnf4a, Hnrnpa1, Hnrnpa2b1, Hnrnpa3, Hnrnpc, Hnrnpd, Hnrnph3, Hnrnpk, Hnrnpl, Hnrnpll, Hnrnpm, Hoxa3, Hoxc12, Hp1bp3, Hpf1,
Hpgds, Hps3, Hr, Hsbp1l1, Hscb, Hsd17b14, Hspa4l, Hspa5, Hspbp1, Hspd1, Hspg2, Hsph1, Htra1, Htt, Huwe1, Hvcn1, Hykk, Hyou1, Iars1, Ica1l, Ice1, Ice2, Icos, Id3, Idh1,
Ifih1, Ifng, Ifrd1, Ifrd2, Ift122, Ift88, Iftap, Igf2r, Igsf21, Igsf8, Il11, Il11ra1, Il17rb, Il20ra, Il3ra, Il6ra, Il7, Il9r, Ilkap, Immt, Imp4, Ing5, Inppl1, Ints1, Ints14,
Ints3, Ints6l, Ints7, Ipo13, Ipo5, Ipo9, Ipp, Iqce, Iqgap3, Irag2, Irf1, Irf2, Irx2, Iscu, Isyna1, Itfg2, Itga2b, Itga3, Itga8, Itga9, Itgae, Itgam, Itgav, Itgb6, Itgb7,
Itgb8, Itih6, Itk, Itpkb, Itpkc, Itpr2, Itpr3, Itprid2, Itpripl2, Itsn2, Ivd, Jag1, Jak1, Jarid2, Jmjd1c, Jmjd4, Kansl2, Kat14, Katna1, Katnb1, Katnbl1, Katnip, Kbtbd11, Kbtbd4, Kcng3,
Kcnk6, Kcnk7, Kcnn3, Kcnn4, Kcnv1, Kctd20, Kdm1b, Kdm3b, Kdm4a, Kdm5b, Khdc4, Khnyn, Khsrp, Kif13a, Kif13b, Kif16b, Kif1c, Kif23, Kif24, Kif27, Kif2a, Kif3a, Kifc3, Kiz, Klc1,
Klf11, Klhdc4, Klhdc8b, Klhl13, Klhl2, Klhl20, Klhl26, Klhl36, Klhl41, Klk15, Klk7, Klk8, Klrc3, Kmt2a, Kmt2b, Kmt2c, Kmt2d, Kmt2e, Kmt5c, Knl1, Knop1, Kntc1, Kpna2, Kpna4, Kremen1,
Kri1, Krit1, Krt17, Krt6b, Krt75, Krt9, Ktn1, Kynu, L3mbtl1, L3mbtl2, Lactb, Lair1, Lama1, Lamb3, Lamc2, Lamc3, Lamp1, Lancl2, Lancl3, Large2, Larp1, Larp4, Lars1, Lat, Lats1,
Layn, Lbp, Lbr, Lca5, Lcn10, Ldlr, Leng8, Lepr, Lfng, Lgals2, Lgals3, Lgals3bp, Lgals8, Lgals9, Lgr4, Lgr6, Lhfpl2, Lig3, Lilrb4b, Limk2, Lims1, Lims2, Lipg, Llgl2, Lman2l,
Lmbrd1, Lmbrd2, Lmcd1, Lmf2, Lmna, Lmo7, Lnpk, Lnx1, Lonp1, Lonrf3, Loxhd1, Loxl2, Loxl4, Lpar3, Lpcat1, Lrch2, Lrch4, Lrig3, Lrp1, Lrpprc, Lrrc27, Lrrc28, Lrrc31, Lrrc42, Lrrc45,
Lrrc72, Lrrfip1, Lrriq1, Lrrk2, Lrrn1, Lsm11, Lsm14a, Ltbp4, Ltf, Lyg1, Lyn, Lyrm1, Macf1, Maco1, Macrod1, Macrod2, Mad1l1, Maea, Mageb4, Maged2, Magi1, Magix, Magt1, Malt1, Mamdc2,
Man2a2, Man2b2, Manea, Manf, Map1s, Map2k3, Map2k4, Map2k5, Map2k6, Map3k10, Map3k15, Map3k6, Map4k1, Map4k4, Map4k5, Map6, Map7d1, Mapk13, Mapkapk3, Mapre1, Marchf5, Marchf7, Marf1, Mast2, Mast3,
Mastl, Mat2b, Matn2, Matr3, Mbd1, Mboat2, Mboat7, Mbtd1, Mcemp1, Mcf2l, Mcm2, Mcm4, Mcm5, Mcm8, Mcmbp, Mcoln3, Mcts1, Me3, Med12, Med13, Med13l, Med14, Med15, Med21, Med24,
Med27, Med30, Mef2a, Megf6, Megf8, Mei1, Memo1, Meox2, Mep1a, Metap1d, Metap2, Metrnl, Mettl14, Mettl23, Mettl25, Mettl25b, Mettl8, Mex3b, Mfap4, Mfge8, Mfsd1, Mfsd11, Mfsd12, Mfsd8, Mga,
Mgam, Mgll, Mgrn1, Mical1, Mical2, Micall2, Micu3, Mideas, Mien1, Miip, Mill2, Mims1, Mindy2, Mipep, Mir9-3hg, Mis12, Mis18bp1, Mix23, Mknk1, Mknk2, Mlec, Mlip, Mllt10, Mllt6, Mmp12,
Mmp17, Mmp1b, Mmrn2, Mms19, Mnmip1, Mnt, Mob3b, Mon2, Morc3, Morf4l1, Morn1, Mr1, Mrc2, Mre11a, Mri1, Mrm3, Mrnip, Mrpl12, Mrpl17, Mrpl19, Mrpl37, Mrpl47, Mrpl9, Mrps15, Mrps18b,
Mrps25, Mrps27, Mrps30, Mrps9, Mrs2, Mrtfb, Ms4a6c, Ms4a7, Msh2, Msh4, Msln, Msra, Mss51, Mst1r, Mta2, Mtap, Mtbp, Mtch1, Mtch2, Mtcl2, Mtf2, Mtg2, Mthfd2, Mtmr1, Mtmr11,
Mtmr14, Mtor, Mtrf1l, Mtus1, Mtus2, Muc17, Muc2, Muc4, Muc5b, Muc6, Mul1, Mvk, Mxi1, Mxra8, Myadm, Myb, Mybl2, Mycbp2, Mycbpap, Myh10, Myh11, Myh9, Mylip, Mynn, Myo10,
Myo16, Myo1a, Myo1b, Myo5b, Myo7b, Myo9a, Myo9b, Myof, Mzt1, N4bp2, N4bp2l2, Naa25, Naaa, Nabp1, Nadsyn1, Nae1, Naf1, Nagk, Nagpa, Nampt, Nap1l1, Nap1l4, Napg, Naprt, Narf,
Nasp, Nat10, Nat9, Nav2, Nbeal2, Nbr1, Ncam2, Ncapd2, Ncapd3, Ncapg, Ncapg2, Nceh1, Ncf4, Nckap1, Nckap5, Nckipsd, Ncoa1, Ncoa6, Ncoa7, Ncor2, Nde1, Ndel1, Ndst3, Ndufa10, Ndufb3,
Ndufb5, Ndufs8, Necab3, Nedd4, Nedd9, Nefm, Nek3, Nelfb, Nelfe, Nemp1, Neo1, Neto2, Neurl4, Nf1, Nf2, Nfia, Nfkb2, Nfrkb, Nfx1, Ngdn, Ngef, Ngly1, Nhsl1, Nid2, Nif3l1,
Nin, Nip7, Nipal1, Nipsnap1, Nipsnap3b, Nit2, Nkapd1, Nlrc3, Nlrc5, Nlrp1a, Nlrp3, Nmd3, Nme3, Nmt1, Noa1, Noazfp, Noc2l, Nol11, Nol9, Nom1, Nop53, Nop56, Nox4, Noxa1, Npc1l1,
Npdc1, Npnt, Nr1d2, Nr2c2, Nr3c1, Nr3c2, Nr5a2, Nr6a1, Nrap, Nrg1, Nrp1, Nrxn1, Nsd2, Nsrp1, Nsun2, Nsun4, Nsun6, Nt5dc1, Nt5dc2, Ntaq1, Ntng1, Nucleolin, Nudt22, Nufip1, Nuggc,
Numa1, Nup153, Nup155, Nup160, Nup188, Nup35, Nup50, Nup54, Nup85, Nup93, Nus1, Nutf2, Nvl, Nxf1, Nxf7, Nxt1, Oas3, Obscn, Ocel1, Odf2l, Ogfod3, Oit3, Olfml3, Ophn1, Optn,
Or51e1, Orc1, Orc2, Orc3, Orc4, Osbp, Osgin2, Ost4, Ostf1, Otoa, Oxct1, Oxnad1, Oxsr1, P3h2, P3h4, P4ha1, P4hb, Pabpc4l, Pacrgl, Padi1, Padi2, Pafah1b2, Pak1, Pak4, Pald1,
Palmd, Pam, Pan2, Pank3, Papln, Papola, Pappa, Pard3, Pard3b, Pard6b, Parg, Parl, Parp12, Parp4, Parp8, Parpbp, Parvb, Patj, Patl1, Pax3, Pax8, Pbrm1, Pcdh11x, Pced1a, Pcgf2,
Pcgf5, Pcid2, Pclo, Pcm1, Pcmt1, Pcnx1, Pcnx4, Pcolce2, Pcsk9, Pdcd10, Pdcd11, Pdcd4, Pdcd5, Pdcd6ip, Pdcd7, Pde3b, Pde4dip, Pdia4, Pdia5, Pdk2, Pdk3, Pdlim1, Pdlim5, Pdpk1, Pds5a,
Pds5b, Pdxdc1, Peak1, Peg10, Peli1, Per3, Pes1, Pfdn4, Pfkfb1, Pfkfb2, Pfkfb3, Pfkp, Pgam5, Pgap6, Pgbd1, Pgbd5, Pgd, Pgm1, Pgm2l1, Pgm5, Phf10, Phf14, Phf23, Phkb, Phlda3,
Phlpp1, Phpt1, Phtf1, Phtf2, Phykpl, Pi4ka, Pias2, Pias4, Picalm, Pif1, Pign, Pigr, Pigz, Pik3ap1, Pik3c2b, Pik3cd, Pik3ip1, Pik3r2, Pim1, Pimreg, Pip5k1a, Pip5k1c, Pitpna, Piwil1, Piwil2,
Pkd1, Pkd2, Pkdcc, Pklr, Pkn1, Pla2g4d, Pla2g4f, Plb1, Plbd2, Plcb3, Plcb4, Plcd1, Plcd3, Plce1, Plch1, Plch2, Plcl2, Plcxd1, Pld2, Plekha1, Plekha4, Plekha5, Plekha6, Plekhb1, Plekhm2,
Plg, Plin4, Plk2, Plk4, Plod1, Plod3, Plscr1, Pltp, Plxdc1, Plxna3, Plxna4, Plxnb2, Plxnb3, Plxnc1, Pmfbp1, Pnpla8, Podnl1, Pof1b, Pofut1, Poglut1, Pogz, Pola1, Polb, Pold2, Polg,
Poli, Polk, Poln, Polq, Polr2g, Polr3b, Polr3e, Polr3gl, Polrmt, Pom121, Porcn, Pou2f1, Ppa1, Ppat, Ppfibp1, Ppfibp2, Ppia, Ppif, Ppig, Ppih, Ppil4, Ppip5k2, Ppl, Ppm1f, Ppm1h,
Ppm1n, Ppox, Ppp1r10, Ppp1r12a, Ppp1r13b, Ppp2r1b, Ppp2r2a, Ppp2r3d, Ppp3cb, Ppp4r3b, Ppp6c, Pptc7, Prcc, Prdm15, Prdm4, Prdm9, Prepl, Prickle1, Prim2, Prkaa1, Prkca, Prkch, Prkci, Prkcq, Prkdc,
Prkn, Prlr, Prmt2ip, Prmt7, Prom2, Proser3, Proz, Prpf38b, Prpf39, Prpf40a, Prpf4b, Prr11, Prrc1, Prrc2a, Prrc2c, Prss53, Prune2, Prxl2a, Psen1, Psma1, Psma2, Psma7, Psmc5, Psmd9, Psmf1,
Psmg4, Pstk, Pstpip1, Ptar1, Ptcd3, Ptgdr, Ptgfrn, Ptgr1, Pth1r, Ptk2, Ptk6, Ptma, Ptms, Ptpn14, Ptpn18, Ptpn3, Ptpn9, Ptpra, Ptprb, Ptpre, Ptprf, Ptprk, Ptprn, Ptprn2, Ptprr,
Ptpru, Pttg1ip, Pus7, Pwp1, Pwp2, Pycr3, Pygb, Pyroxd1, Qars1, Qrich2, Qrsl1, Qser1, Qtgal, Qtrt2, R3hcc1l, Rab10, Rab11a, Rab11b, Rab11fip1, Rab11fip4, Rab13, Rab22a, Rab23, Rab26, Rab27a,
Rab5c, Rab6b, Rabep1, Rabep2, Rabepk, Rabl6, Racgap1, Rad50, Rad54l, Raet1d, Ralgapa2, Ralgps2, Ranbp10, Ranbp17, Rangap1, Rap1b, Rapgef5, Rarg, Rars1, Rars2, Rasa2, Rasef, Rasgrf2, Rb1cc1, Rbbp4,
Rbbp6, Rbbp7, Rbbp8, Rbl1, Rbl2, Rbm10, Rbm17, Rbm19, Rbm25, Rbm28, Rbm34, Rbm42, Rbm5, Rbm6, Rbmx, Rbpj, Rc3h1, Rcc2, Rce1, Rcor1, Rcor3, Rcsd1, Rdh13, Rec8, Reck,
Recql, Recql5, Reep4, Reln, Rem2, Reps1, Retsat, Rev3l, Rexo1, Rfc4, Rfc5, Rgl3, Rgs20, Rgs3, Rgs9, Rhbdd1, Rhbdf1, Rhd, Rhoa, Rhod, Rhpn2, Ric1, Rif1, Rigi, Rims1,
Riok1, Riok3, Riox2, Ripk2, Ripor3, Rlig1, Rmnd5a, Rnf10, Rnf123, Rnf125, Rnf126, Rnf128, Rnf145, Rnf167, Rnf182, Rnf19b, Rnf2, Rnf20, Rnf207, Rnf213, Rnf25, Rnf31, Rnf38, Rnf41, Rnf44,
Rnf6, Rnft1, Rngtt, Rnpepl1, Rpa1, Rpgrip1l, Rpl10, Rpl28, Rpl39, Rpl7, Rpl7a, Rpl8, Rpn1, Rprd1a, Rprd1b, Rps15a, Rps16, Rps2, Rps6ka6, Rps6kb1, Rpusd3, Rpusd4, Rrbp1, Rreb1, Rrp1,
Rrp7a, Rsl24d1, Rsph3a, Rsph4a, Rsph9, Rsu1, Rtcb, Rtf2, Rtkn, Rtraf, Rttn, Rusf1, Rwdd1, Rwdd4a, Rxrb, Saal1, Sacm1l, Safb2, Samd12, Samd4, Samm50, Sap30bp, Sars2, Sart1, Sart3,
Sash1, Sass6, Satb2, Sbf1, Sbf2, Scaf11, Scaf4, Scaf8, Scap, Scaper, Scarb2, Scfd1, Scgn, Scin, Sclt1, Scml4, Scn2a, Scp2, Scrib, Scrn1, Scube1, Scyl2, Sdad1, Sdk1, Sdsl,
Sec14l2, Sec14l4, Sec22c, Sec23b, Sec24c, Sec31a, Sec61g, Secisbp2l, Seh1l, Selenbp1, Selenoi, Sema3b, Sema4a, Sema4d, Sema5a, Sema6c, Sema7a, Senp6, Senp7, Sepsecs, Septin2, Septin7, Septin8, Septin9, Sergef,
Serinc1, Serpinb2, Sestd1, Setd3, Setd5, Setdb1, Setx, Sez6l2, Sf3b3, Sf3b4, Sfmbt1, Sft2d2, Sfxn1, Sfxn2, Sfxn3, Sgk1, Sgta, Sh3bgrl, Sh3bp4, Sh3d19, Sh3gl1, Sh3kbp1, Shc1, Shcbp1, Shfl,
Shkbp1, Shprh, Shq1, Shroom2, Sidt1, Siglecf, Siglecg, Sik3, Sin3a, Sirpb1b, Sirt2, Sirt3, Ska1, Skap1, Skap2, Slain1, Slain2, Slc12a1, Slc12a2, Slc12a7, Slc12a8, Slc12a9, Slc13a3, Slc15a2, Slc16a3,
Slc16a4, Slc16a5, Slc1a3, Slc1a4, Slc1a5, Slc20a1, Slc23a1, Slc25a12, Slc25a28, Slc25a3, Slc25a36, Slc25a38, Slc25a39, Slc25a4, Slc2a1, Slc2a12, Slc2a5, Slc30a7, Slc35a1, Slc35a3, Slc35b1, Slc35f2, Slc35g1, Slc36a4, Slc37a1,
Slc37a3, Slc38a12, Slc39a10, Slc39a11, Slc3a2, Slc41a1, Slc41a3, Slc43a1, Slc44a1, Slc44a4, Slc48a1, Slc4a7, Slc4a8, Slc60a1, Slc72a1, Slc8a3, Slc9b1, Slc9b2, Slc9d1, Slco1b2, Slfn14, Slirp, Slit3, Slk, Smad1,
Smad4, Smarca2, Smarca5, Smarcad1, Smarcal1, Smarcc1, Smarcd3, Smc1b, Smc5, Smco2, Smg5, Smg7, Smim19, Smoc2, Smpd2, Sms, Smtn, Smu1, Smug1, Smurf1, Smurf2, Smyd3, Smyd5, Snapc3, Snapc4,
Snd1, Snf8, Snhg12, Snhg16, Snrnp48, Snrpa, Snrpb2, Sntn, Snx1, Snx11, Snx14, Snx16, Snx29, Snx5, Snx6, Snx8, Sod1, Sorbs1, Sorbs2, Sorl1, Sox9, Spata13, Spata17, Spata18, Spata21,
Spata7, Spatc1l, Spen, Spidr, Spint1, Spire2, Spmip6, Spock1, Spon1, Spopl, Spp1, Sppl2b, Sppl3, Spsb2, Sptbn1, Sptbn5, Sptlc1, Sptlc2, Sqle, Srebf1, Srebf2, Srfbp1, Srgap3, Srp72, Srpra,
Srpx2, Srrd, Srrm1, Srrm2, Srrt, Srsf1, Srsf7, Ssc5d, Ssu2, St3gal1, Stab1, Stab2, Stac, Stard10, Stard3, Stard5, Stil, Stim1, Stip1, Stk24, Stk31, Stk32a, Stk33, Strbp, Strip2,
Strn, Strn3, Stx2, Stx4a, Stxbp2, Stxbp5, Stxbp5l, Styx, Sugt1, Sulf1, Sult1a1, Sumf2, Supt6, Supv3l1, Susd3, Svep1, Svip, Swt1, Syndig1, Syne2, Syngr3, Synpo, Synrg, Syt11, Sytl3,
Tac4, Tacc3, Taf15, Taf1a, Taf1c, Taf1d, Taf2, Taf3, Tamm41, Tanc1, Tanc2, Taok1, Taok3, Tap1, Tap2, Tarbp1, Tarbp2, Tars1, Tas1r1, Tasor, Tasor2, Tbc1d13, Tbc1d15, Tbc1d32, Tbc1d5,
Tbc1d8, Tbcd, Tbl3, Tbx10, Tbx18, Tbx3, Tc2n, Tcaim, Tcf12, Tcf25, Tcf7l1, Tcf7l2, Tcp1, Tctn2, Tctn3, Tdrd3, Tdrd6, Tead2, Tead3, Tecpr2, Tedc2, Telo2, Tenm2, Tenm3, Tep1,
Tepsin, Tesk2, Tex10, Tex2, Tfap2a, Tfb2m, Tfcp2, Tg, Tgif1, Tgm4, Tgoln1, Thbs2, Them4, Themis, Themis2, Thoc1, Thop1, Thsd7b, Tial1, Tiam1, Tiam2, Tie1, Timm21, Timm22, Timm44,
Timm50, Timmdc1, Tinag, Tiparp, Tjp1, Tjp3, Tk1, Tle3, Tle4, Tle6, Tln1, Tm6sf2, Tm9sf1, Tm9sf3, Tmc4, Tmc5, Tmcc1, Tmco1, Tmco4, Tmco6, Tmed10, Tmed5, Tmed9, Tmem102, Tmem109,
Tmem129, Tmem131, Tmem132a, Tmem14a, Tmem14c, Tmem156, Tmem161a, Tmem161b, Tmem167, Tmem192, Tmem205, Tmem245, Tmem259, Tmem260, Tmem43, Tmem44, Tmem62, Tmem87a, Tmem87b, Tmem8b, Tmem97, Tmprss4, Tmprss5, Tmtc1, Tmtc2,
Tnc, Tnfaip2, Tnfaip3, Tnfrsf10b, Tnfrsf11a, Tnfrsf23, Tnfrsf25, Tnfrsf8, Tnk1, Tnks2, Tnn, Tnpo1, Tnpo2, Tnrc18, Tnrc6b, Togaram1, Tom1l1, Tonsl, Top1, Top1mt, Top2a, Topbp1, Tox, Tox4, Tpm1,
Tpm3, Tpmt, Tpo, Tpr, Trabd, Traf7, Traip, Tram1, Trap1, Trappc3l, Trappc4, Trappc8, Treml1, Treml2, Trerf1, Trim16, Trim17, Trim23, Trim24, Trim26, Trim27, Trim29, Trim3, Trim37, Trim46,
Trim5, Trim50, Trio, Trip12, Trmt10b, Trmt44, Trmt9b, Trp53bp1, Trpc4, Trpc4ap, Trpm4, Trpm7, Trpv4, Trrap, Tsacc, Tsen2, Tsnaxip1, Tspan11, Tspan8, Tspoap1, Tsr3, Tstd2, Ttc21b, Ttc22, Ttc27,
Ttc3, Ttc39b, Ttc7b, Ttf2, Tti2, Ttk, Ttll10, Ttll12, Ttll5, Ttyh1, Tuba4a, Tube1, Tubg2, Tubgcp3, Tufm, Tulp3, Tulp4, Tut7, Twf2, Txk, Txn1, Txndc16, Txndc17, Txnl1, Txnrd1,
Tyro3, Tyrobp, Uaca, Uba1, Uba2, Uba3, Uba6, Ubap2, Ubash3b, Ube2b, Ube2h, Ube2j1, Ube2q1, Ube2q2, Ube3b, Ube3c, Ube4a, Ube4b, Ubqln1, Ubr1, Ubr2, Ubr7, Ubxn4, Uchl1, Uck1,
Ucp2, Uevld, Ufm1, Ufsp2, Ugcg, Ugdh, Uggt1, Uggt2, Ugp2, Uhrf1, Uimc1, Ulk2, Umodl1, Unc5a, Unc5b, Unc93a, Unk, Upf2, Uprt, Urb2, Usb1, Ush1c, Usp16, Usp20, Usp30,
Usp34, Usp36, Usp37, Usp42, Usp48, Usp53, Usp7, Usp9x, Utp20, Utp23, Utp4, Utp6, Uty, Uvssa, Vapa, Vars1, Vars2, Vat1l, Vbp1, Vcan, Vcl, Vegfb, Vill, Vip, Virma,
Vma12, Vmp1, Vps13a, Vps13c, Vps16, Vps26a, Vps28, Vps37c, Vps39, Vps53, Vrk3, Vsig10, Vsig4, Vwa7, Vwa8, Vwde, Wac, Wbp2, Wdfy3, Wdfy4, Wdr12, Wdr19, Wdr36, Wdr43, Wdr44,
Wdr5, Wdr54, Wdr59, Wdr62, Wdr76, Wdr81, Wdr90, Wdtc1, Wnk1, Wnk2, Wrap73, Wsb1, Wwc1, Wwp1, Wwtr1, Xpnpep1, Xpnpep3, Xpo4, Xpr1, Xrcc5, Xrcc6, Xylb, Ybx1, Yeats2, Yes1,
Yif1a, Yju2b, Ylpm1, Ypel3, Ythdc2, Ywhae, Zap70, Zbtb40, Zbtb41, Zbtb7a, Zbtb7b, Zc3h13, Zc3h7a, Zcchc14, Zcchc17, Zcchc4, Zdhhc13, Zdhhc17, Zdhhc20, Zdhhc3, Zeb2, Zfand2a, Zfat, Zfhx3, Zfp106,
Zfp207, Zfp236, Zfp276, Zfp280d, Zfp282, Zfp317, Zfp319, Zfp324, Zfp326, Zfp354a, Zfp354c, Zfp37, Zfp397, Zfp407, Zfp410, Zfp446, Zfp459, Zfp512b, Zfp513, Zfp532, Zfp58, Zfp592, Zfp609, Zfp652, Zfp667,
Zfp687, Zfp710, Zfp711, Zfp729a, Zfp777, Zfp82, Zfp821, Zfpl1, Zfr, Zfy1, Zfyve19, Zfyve9, Zkscan2, Zmat2, Zmym2, Zmynd15, Zmynd19, Zmynd8, Znfx1, Znhit6, Znrf3, Zp3, Zranb2, Zswim8, Zyg11b,
Zyx, Zzef1
